Desmoid tumor
Homo sapiens, Enrichr library Rare Diseases AutoRIF Gene Lists

Set type: genes associated with a disease
Resource: https://amp.pharm.mssm.edu/geneshot/

Genes (290):
ACR, ACTA2, ACVR1, ACVRL1, ADAM12, ADM, AFM, AGA, AGO1, AKT1, ALK, ANG, ANO1, ANTXR2, APC, APCS, ARC, ATM, AXIN2, BAD, BAMBI, BAP1, BAX, BCL2, BCL6,
BCR, BID, BIRC3, BIRC5, BMI1, BMP2, BMP4, BRAF, BRCA1, BRCA2, BSG, C2, C3, CALB2, CALD1, CAMTA1, CARS1, CASP3, CCN2, CCN4, CCN5, CCND1, CCS, CD163, CD34,
CD4, CD44, CD68, CD99, CDK4, CDK6, CDKN1B, CDKN2A, CEACAM1, CEACAM5, CHAD, CIC, CLMP, CLTC, CLU, COL18A1, CREB3L1, CREB3L2, CRP, CSF1, CSK, CSMD1, CSPG4, CTNNA1, CTNNB1,
CYP19A1, DAO, DBT, DCC, DMPK, EED, EFS, EGF, EGFR, EPCAM, EPHA4, EPHB3, ERBB2, ESAM, ETV6, EWSR1, EYA2, FABP7, FAM20A, FAP, FAS, FAU, FECH, FES, FGF1,
FGF10, FGF2, FH, FLCN, FLI1, FLT3, FOS, FOSL1, FOXL2, FOXM1, FUS, GAN, GCG, GLI1, GLI2, GNAZ, GPI, GSK3B, HAS2, HES1, HES4, HGF, HP, HPN, HYAL2,
ICOS, IFNAR1, IGFBP6, IMP3, JUNB, JUND, KARS1, KIF3A, KIT, KLF4, KRAS, KRT5, L1CAM, LCK, LEF1, LORICRIN, LYN, MAF, MAK, MAL, MAML2, MAPRE1, MARCO, MARS1, MCC,
MCM2, MCM5, MCM7, MDM2, MED1, MEN1, MIB1, MITF, MKI67, MLH1, MMP1, MMP11, MMP12, MMP13, MMP14, MMP2, MMP3, MMP7, MOK, MSC, MSH2, MSH6, MSN, MTOR, MUC4,
MUTYH, MVD, MYC, MYOD1, MYOG, NAB2, NANOG, NODAL, NOTCH3, NPY, NSF, NTN1, NTRK1, NTRK3, OAS1, OCM, OLAH, OMP, OSCAR, PALM, PCNA, PDGFA, PDGFB, PDGFRA, PDGFRB,
PDPN, PELO, PGP, PIK3CA, PITX2, PKD2, PLAU, PMS2, POLE, POLK, POR, POSTN, PTEN, PTGS1, PTGS2, PTPRF, PTS, RAN, RANBP2, RB1, RELA, REN, RET, ROR2, ROS1,
S100A4, SAMD9, SAMD9L, SERPINA3, SIRT1, SMAD1, SMAD2, SMAD3, SMAD4, SMARCB1, SMTN, SOX10, SOX11, SOX2, SOX9, SPARC, SRC, SRF, SRI, SS18, SSX1, STAT3, STAT6, STOML2, STRADA,
STRAP, STS, SUZ12, SYK, TCF20, TCF3, TCF7, TCF7L1, TEF, TGFB1, TGFBR3, TIMP1, TIMP2, TIMP3, TLE1, TLE5, TLR4, TNF, TNFRSF10C, TNN, TOP2A, TP53, TPM3, TPR, TRIP6,
TRPM2, TSPAN3, TTF1, TTPA, TWIST1, VCAN, VEGFA, WNT1, WRN, WT1, WWTR1, ZAN, ZEB1, ZIC1, ZIC4
